# ZNF891 (zinc finger protein 891)

Organism: Homo sapiens
Source: ChEA3 tissue library, liver
Content: genes co-expressed with the factor in samples of this tissue

Co-expressed genes (300):
ATCAY, AC156455.2, RP11-252A24.2, ZNF383, CTD-2026D20.3, NANOG, CFAP92, RP11-551L14.4, C2orf92, HLA-L, SLC71A3P, EFCAB11, LRRC74B, RP11-58E21.1, GUSBP2, ZNF19, ZNF605, TSPAN10, KRT18P31, KIF27, CCDC200, POLR1HASP, SPDYE1, UBE2Q2P1, ZNF969P,
SVOP, UHRF2P1, INSL6, RP3-449O17.1, LRP2BP, CHST6, CROCCP3, ZNF345, TLCD3B, CA5B, PARGP1, ANKRD20A5P, GAN, LASP1NB, TIMM23B, ACOT11, BRI3BP, SPECC1L-ADORA2A, ZNF793, AC025335.1, HMGN2P46, ZNF774, ZNF785, ADIPOQ, METTL6,
BMS1P1, CCDC180, DNM1P51, CASP8AP2, MDS2, VDAC1P8, PUS7L, DISP2, LINC01347, ZC3H12B, SRGAP3, RP11-849H4.2, RP11-381O7.3, GTF2IP7, SMG1P6, AC129778.2, UBE2Q2P2, RP11-153M7.3, FER1L5, GNRHR, SUGT1, RP11-1023L17.1, ZNF519, CREB1, HNRNPA1P68,
YIPF4, XKR5, EFCAB3, NBPF5P, OAZ3, MAGI2, TMEM231, CSNK1G1, CHRNB2, BMS1P2, GUSBP1, RP11-458D21.5, SENP8, CCDC150P1, DNAAF4, NMNAT1, SUGT1P3, HMBOX1, KIAA2012, HAPSTR1, AC004381.8, USP3, RP11-33B1.1, CC2D2B, USP49,
HMGN2P35, TAOK1, DCP1A, SLC25A24P1, WTIP, ZNF154, TAS2R12P, RPL23AP34, SEPTIN7P6, AC009120.3, BP-2189O9.2, RPL23AP87, NKAPP1, RP11-353N4.5, RP11-52B19.10, SCG3, ZNF766, ZNF718, CTD-2554C21.2, IFT38, TAF1, CDH8, RP11-497H16.7, ZNF566, BMS1P4,
AC093642.5, LRRC74BNL, MRLN, CTC-250P20.2, FBXL22, FBXO24, EMG1, RPL13AP6, GPR37L1, CHST12, CHRNA5, NBPF1, CTD-3105H18.18, AC005154.7, CD99P1, XKR4, RP11-295H24.3, ZNF829, CHFR, HLA-DPB2, WASHC2EP, ZNF518A, RP11-100G15.12, NFATC3, FAM153B,
CTD-2311M21.2, PRIM2, ANKRD18A, RBBP4P1, GJA9, CSPG4P11, RP11-260N14.1, LINC00674, OR6E1P, SYNJ2BP-COX16, XX-CR54.1, HMGN2P28, RP3-454G6.2, CEP164P1, ALG10, RP5-1063M23.3, CCDC32, ZNF512, RP11-572F4.1, RP11-1223D19.2, SPDYE2B, ZNF382, IQANK1, OR5AK1P, PRR4,
RP11-226E21.4, ANKRD20A17P, RP11-274B21.13, RP11-343C2.9, AC002429.5, TTN, ADAD2, VSTM2A, RBBP4P2, RPS6KA5, CTD-2207L17.1, ANKRD7, ERCC4, RP1-283E3.4, FAM74A4, ZNF583, OR2A1, TSGA13, AC092798.2, RPL23AP18, AC092835.2, VMA12, PDXDC2P, API5P2, RPL13P6,
ULK4P2, RPL23AP51, RP11-697N18.3, RP11-330M2.4, HNRNPA1P62, CCDC192, ZNF141, LRTM3, RP11-553K23.2, RP11-586D19.1, CERS6, RP11-885B4.2, ZNF286B, SLC35E3, RPL23AP53, BP-2171C21.2, ZNF267, RPL23AP52, MRPL35P3, KRT18P57, BCAS4, STXBP4, FAM227A, RP11-212P7.1, RP11-403F21.4,
PFN1P3, HEATR4, PCBP2P1, RP11-303G3.6, RP11-206L10.8, RRN3P2, RP11-407P15.1, ZNF529, KRT18P7, SPDYE15, ZSCAN5A, FBXL13, SPDYE18, CLCP1, GPR79P, RPS10P16, SETMAR, ZC3H10, HMGN2P27, RP11-646I6.3, PFN1P4, PKD1L3, YTHDF3, MUC22, RP11-403I13.4,
TMED11P, RP11-98L12.2, RP5-1065J22.4, FAM91A3P, CCDC179, SLC25A51, RPL23AP57, RP5-1099D15.1, ZNRF2P2, IDI2, ST3GAL1P1, UBE2L2, SPINK7, BMS1P21, SDHAP1, IQCH, DIS3L2, RP11-157L3.6, RP11-69H7.2, RP11-128B16.5, AC027682.1, PIGBOS1, RP11-741G21.1, SUGT1P2, ZNF839P1,
DNAL1, FAM238A, RP11-848G14.2, RAB40AL, SLC25A52, RP11-382B18.5, EEF1DP2, CTD-2547E10.6, SLC5A10, AC130709.1, STRIP1, RP11-84A14.6, CSPG4P12, RP11-508N22.9, ADAM20P1, RP11-343C2.7, RP13-210D15.4, RPS21P4, RP5-1173I20.1, HSFY2, AC000095.12, LRRC37BP1, RPL23AP11, ESRRAP2, GHRL
